Organism: Caenorhabditis elegans
Source: Alliance of Genome Resources curated wild-type expression

Genes expressed here (29):
- arl-13 (ADP-ribosylation factor-like protein 13B): (Nematoda Life Stage, in situ reporter) PMID:15314642
- arl-6 (ADP-ribosylation factor-like protein 6): (Nematoda Life Stage, in situ reporter) PMID:15314642
- bbs-1 (BBSome complex member BBS1): (Nematoda Life Stage, in situ reporter) PMID:14520415
- bbs-2 (BBSome complex member bbs-2): (Nematoda Life Stage, in situ reporter) PMID:14520415
- bbs-5 (BBSome complex member bbs-5): (Nematoda Life Stage, in situ reporter) PMID:15137946
- bbs-8 (Tetratricopeptide repeat protein 8): (Nematoda Life Stage, in situ reporter) PMID:14520415
- ceh-13 (Homeobox protein ceh-13): (Nematoda Life Stage, in situ reporter) PMID:12812794
- che-13 (Intraflagellar transport protein che-13): (Nematoda Life Stage, in situ reporter) PMID:12651157
- che-2 (WD_REPEATS_REGION domain-containing protein): (Nematoda Life Stage, in situ reporter) PMID:10518500
- cho-1 (High-affinity choline transporter 1): (Nematoda Life Stage, in situ reporter) PMID:26705699
- crim-1 (Cysteine-rich motor neuron 1 protein;Cysteine-rich motor neuron 1 protein-like): (Nematoda Life Stage, in situ reporter) PMID:17869238
- dmd-3 (Doublesex- and mab-3-related transcription factor dmd-3): (Nematoda Life Stage, in situ reporter) PMID:18550714
- eat-20 (Abnormal pharyngeal pumping eat-20): (Nematoda Life Stage, immunohistochemistry) PMID:10655217
- gly-2 (Alpha-1,6-mannosylglycoprotein 6-beta-N-acetylglucosaminyltransferase): (Nematoda Life Stage, in situ reporter) PMID:11937505
- ida-1 (Receptor-type tyrosine-protein phosphatase-like ida-1): (Nematoda Life Stage, in situ reporter) PMID:11086294
- ins-2 (putative insulin-like peptide beta-type 2): (Nematoda Life Stage, in situ reporter) PMID:11274053
- ldb-1 (LIM domain-binding protein 1;LIM interaction domain-containing protein): (Nematoda Life Stage, in situ reporter) PMID:10993673
- lov-1 (Location of vulva defective 1): (Nematoda Life Stage, in situ reporter) PMID:10517638
- mab-20 (Semaphorin-2A): (Nematoda Life Stage, in situ reporter) PMID:10648234
- mab-21 (Protein male abnormal 21): (Nematoda Life Stage, in situ reporter) PMID:11500979
- mab-23 (DM domain-containing protein mab-23): (Nematoda Life Stage, in situ reporter) PMID:12231628
- mab-3 (Protein male abnormal 3): (Nematoda Life Stage, in situ reporter) PMID:11003845
- mec-6 (Mechanosensory abnormality protein 6): (Nematoda Life Stage, in situ reporter) PMID:12478294
- osm-12 (BBSome complex member bbs-7): (Nematoda Life Stage, in situ reporter) PMID:14520415
- osm-5 (Intraflagellar transport protein 88 homolog): (Nematoda Life Stage, in situ reporter) PMID:11290289; (Nematoda Life Stage, immunohistochemistry) PMID:11290289
- pkd-2 (Polycystin-2): (Nematoda Life Stage, immunohistochemistry) PMID:11553327; (Nematoda Life Stage, in situ reporter) PMID:10517638; 2 more
- sop-3 (Mediator complex subunit 1;Mediator of RNA polymerase II transcription subunit 1.1): (Nematoda Life Stage, in situ reporter) PMID:11171401
- unc-130 (Forkhead box protein unc-130): (Nematoda Life Stage, in situ reporter) PMID:11018016
- unc-17 (Vesicular acetylcholine transporter unc-17): (Nematoda Life Stage, in situ reporter) PMID:26705699

Structure: R2AR
Post-embryonic cell of pedigree V6R.papapaaa, male sensory rays, neuron, striated rootlet.
Identifier: WBbt:0004041
Synonyms: V6R.papapaaa
Parent terms: is a post-embryonic cell; is a R2A; part of ray 2 right
